Familial Partial Lipodystrophy Type 3 Progression (Hypothesis)
Homo sapiens, Enrichr library Elsevier Pathway Collection

Set type: genes taking part in a curated pathway
Resource: http://www.transgene.ru/disease-pathways/

Genes (10):
ACOX1, AGPAT2, LEP, LPL, PPARA, PPARG, RETN, SLC2A4, UCP2, UCP3
